Organism: Homo sapiens
Source: miEAA, miRBase Seed family mature

microRNAs (1):
- hsa-miR-5089-5p

microRNA set: UGGGAUU
